SM3L
Caenorhabditis elegans, WormBase anatomy annotations

male-specific sex myoblast, third, left, of pedigree M.vlpaa.

Identifier: WBbt:0007817
Parent terms: is a male sex myoblast

Genes expressed here (3):
- cye-1 (G1/S-specific cyclin-E): WBPaper00005708
- egl-15 (Myoblast growth factor receptor egl-15;receptor protein-tyrosine kinase): WBPaper00024207
- dig-1 (Mesocentin): WBPaper00028377
